ubiquitin-like protein ligase binding (GO:0044389)
Danio rerio, FishEnrichr library GO Molecular Function 2018

Set type: genes annotated to a Gene Ontology molecular function

Genes (28):
abtb1, cul1a, cul1b, cul2, cul3b, cul4a, cul4b, cul5a, cul5b, isg15, nedd8l, nploc4, rps27a, si:ch211-202a12, spop, spopla, spoplb, traf3ip2b, uba52, ubb, ubc, ube2d1a, ube2d1b, ube2d2, ube2d3,
ube2d4, ube2l3a, ube2l3b
